Curated Gene Ontology annotations of one organism
Evidence codes: EXP inferred from experiment

extracellular region (cellular component, GO:0005576)
- P59358 (Ligatoxin-B): located in, EXP PMID:12049612
- P01540 (Ligatoxin-A): located in, EXP PMID:7136736

Organism: Phoradendron liga
